Organism: Homo sapiens
Source: Harmonizome dataset Reactome Pathways 2024
Set type: pathway
Association: protein-pathway associations from curated pathways
Measurement: association by literature curation

Genes (36):
- TAB2 (TGF-beta activated kinase 1 (MAP3K7) binding protein 2)
- CARD9 (caspase recruitment domain family member 9)
- MAPK12 (mitogen-activated protein kinase 12)
- CASP2 (caspase 2)
- UBB (ubiquitin B)
- MAP2K6 (mitogen-activated protein kinase kinase 6)
- UBE2V1 (ubiquitin conjugating enzyme E2 V1)
- NOD2 (nucleotide binding oligomerization domain containing 2)
- TAB3 (TGF-beta activated kinase 1 (MAP3K7) binding protein 3)
- TRAF6 (TNF receptor associated factor 6)
- IRAK2 (interleukin 1 receptor associated kinase 2)
- UBA52 (ubiquitin A-52 residue ribosomal protein fusion product 1)
- TNFAIP3 (TNF alpha induced protein 3)
- CASP1 (caspase 1)
- IRAK1 (interleukin 1 receptor associated kinase 1)
- ITCH (itchy E3 ubiquitin protein ligase)
- CYLD (CYLD lysine 63 deubiquitinase)
- AAMP (angio associated migratory cell protein)
- MAP3K7 (mitogen-activated protein kinase kinase kinase 7)
- BIRC3 (baculoviral IAP repeat containing 3)
- CHUK (component of inhibitor of nuclear factor kappa B kinase complex)
- TAB1 (TGF-beta activated kinase 1 (MAP3K7) binding protein 1)
- CASP8 (caspase 8)
- NOD1 (nucleotide binding oligomerization domain containing 1)
- RIPK2 (receptor interacting serine/threonine kinase 2)
- BIRC2 (baculoviral IAP repeat containing 2)
- MAPK13 (mitogen-activated protein kinase 13)
- RPS27A (ribosomal protein S27a)
- IKBKB (inhibitor of nuclear factor kappa B kinase subunit beta)
- UBE2N (ubiquitin conjugating enzyme E2 N)
- CASP9 (caspase 9)
- MAPK11 (mitogen-activated protein kinase 11)
- CASP4 (caspase 4)
- UBC (ubiquitin C)
- IKBKG (inhibitor of nuclear factor kappa B kinase regulatory subunit gamma)
- MAPK14 (mitogen-activated protein kinase 14)

Set: NOD1/2 Signaling Pathway
Link: https://reactome.org/PathwayBrowser/#/R-HSA-168638
